# protein targeting to ER

Organism: Homo sapiens
Source: miEAA, miRPathDB GO Biological process mature

microRNAs (27):
- hsa-miR-1260b
- hsa-miR-99a-5p
- hsa-miR-100-5p
- hsa-miR-15b-5p
- hsa-miR-25-3p
- hsa-miR-503-5p
- hsa-miR-423-5p
- hsa-miR-1180-3p
- hsa-miR-892b
- hsa-miR-324-3p
- hsa-miR-423-3p
- hsa-miR-331-3p
- hsa-miR-744-5p
- hsa-miR-18a-3p
- hsa-miR-125b-5p
- hsa-miR-22-3p
- hsa-miR-615-3p
- hsa-miR-92b-3p
- hsa-miR-652-3p
- hsa-miR-766-3p
- hsa-miR-31-5p
- hsa-miR-186-5p
- hsa-miR-16-5p
- hsa-miR-484
- hsa-miR-92a-3p
- hsa-miR-4477a
- hsa-let-7a-5p
